# Ventricular septal defects

Organism: Homo sapiens
Source: Enrichr library Rare Diseases AutoRIF Gene Lists
Set type: genes associated with a disease
Resource: https://amp.pharm.mssm.edu/geneshot/

Genes (115):
SOX9, PAH, RHD, TNF, CASP3, MSN, BMPR1A, POLE, CRP, MPI, MYH6, NFATC1, TF, TLL1, MOK, VANGL2, STS, ABO, NOTCH1, PITX2, NOS3, ISL1, PVR, AVP, HEY2,
TFAP2A, FABP3, PTPN11, ADO, GATA5, HAND1, PTER, CHAT, RHO, MYH7, BAD, PAX8, RAN, KY, BMP10, MAL, ATM, BMPR2, LPA, KIT, TWIST1, HAND2, PTS, TG, BMP2,
TBX1, ZFPM2, TBX5, TFAP2C, MESP1, TBX20, APCS, SHF, INA, LARS1, GAN, HEY1, ROR2, NODAL, C3, IGF1R, GLS, REN, RHOA, CCS, CCND2, MEF2C, CXCL12, SOS1, ADM,
RYR2, TTPA, BMP4, WNT1, CAD, AGA, RAC1, LZTR1, KIN, CRELD1, SACS, VEGFA, SRCAP, VIP, ECD, MYC, C2, TBX3, IDE, GATA6, ASL, GATA4, MTRR, DAO, FGF8,
ARC, ACE, AIDA, HP, SHH, COIL, MTHFR, JAG1, INS, NKX2-5, CITED2, HIRA, SRI, IL10, DOLK
